# Hereditary Multiple Exostoses

Organism: Homo sapiens
Source: Harmonizome dataset DisGeNET Gene-Disease Associations
Set type: disease
Association: gene-disease associations curated from genetic association studies
Measurement: genetic association by data aggregation from genome-wide association and other genetic association studies

An exostosis that has_material_basis_in a mutation on the genes EXT1, EXT2 and EXT3 which results_in multiple bony spurs throughout a child's growth. (Human Disease Ontology, DOID_206)

Genes (31):
- ACAN (aggrecan)
- ACVR2A (activin A receptor type 2A)
- ALX4 (ALX homeobox 4)
- CALCA (calcitonin related polypeptide alpha)
- CTNNB1 (catenin beta 1)
- EXT1 (exostosin glycosyltransferase 1)
- EXT2 (exostosin glycosyltransferase 2)
- EXTL2 (exostosin like glycosyltransferase 2)
- EXTL3 (exostosin like glycosyltransferase 3)
- FGF9 (fibroblast growth factor 9)
- GPC4 (glypican 4)
- HPSE (heparanase)
- HSPG2 (heparan sulfate proteoglycan 2)
- LDLR (low density lipoprotein receptor)
- LEMD3 (LEM domain containing 3)
- MAP3K8 (mitogen-activated protein kinase kinase kinase 8)
- MMP12 (matrix metallopeptidase 12)
- MSX2 (msh homeobox 2)
- NOTCH1 (notch receptor 1)
- PTPN11 (protein tyrosine phosphatase non-receptor type 11)
- SAMD12 (sterile alpha motif domain containing 12)
- SDC2 (syndecan 2)
- SFN (stratifin)
- SHOX (SHOX homeobox)
- SLC30A8 (solute carrier family 30 member 8)
- SLC35B2 (solute carrier family 35 member B2)
- STATH (statherin)
- SULT1E1 (sulfotransferase family 1E member 1)
- TCF7L2 (transcription factor 7 like 2)
- TRPS1 (transcriptional repressor GATA binding 1)
- UXS1 (UDP-glucuronate decarboxylase 1)

Link: https://www.disgenet.org/browser/0/1/0/C0015306
